Organism: Mus musculus (genes given as human orthologs)
Source: Harmonizome dataset Allen Brain Atlas Adult Mouse Brain Tissue Gene Expression Profiles
Set type: tissue
Association: gene-tissue associations by differential expression of gene across tissues
Measurement: gene expression by in situ hybridization

High expression (69):
- CECR2 (CECR2 histone acetyl-lysine reader)
- IFNA4 (interferon alpha 4)
- CCDC17 (coiled-coil domain containing 17)
- CIP2A (cellular inhibitor of PP2A)
- EXD1 (exonuclease 3'-5' domain containing 1)
- NINL (ninein like)
- PLCXD3 (phosphatidylinositol specific phospholipase C X domain containing 3)
- RCE1 (Ras converting CAAX endopeptidase 1)
- NEK3 (NIMA related kinase 3)
- PPIL4 (peptidylprolyl isomerase like 4)
- SLC37A2 (solute carrier family 37 member 2)
- ASGR2 (asialoglycoprotein receptor 2)
- WRN (WRN RecQ like helicase)
- C19orf38 (chromosome 19 open reading frame 38)
- NUP35 (nucleoporin 35)
- WBP2NL (WBP2 N-terminal like)
- FAAP24 (FA core complex associated protein 24)
- FAM3B (FAM3 metabolism regulating signaling molecule B)
- OR51D1 (olfactory receptor family 51 subfamily D member 1)
- MPL (MPL proto-oncogene, thrombopoietin receptor)
- BTNL9 (butyrophilin like 9)
- SLX4IP (SLX4 interacting protein)
- CSF2RA (colony stimulating factor 2 receptor subunit alpha)
- PRKAG3 (protein kinase AMP-activated non-catalytic subunit gamma 3)
- PHAF1 (phagophore assembly factor 1)
- FAM120C (family with sequence similarity 120 member C)
- BNC2 (basonuclin zinc finger protein 2)
- SPIC (Spi-C transcription factor)
- BFSP1 (beaded filament structural protein 1)
- AWAT2 (acyl-CoA wax alcohol acyltransferase 2)
- ATPSCKMT (ATP synthase c subunit lysine N-methyltransferase)
- RPE65 (retinoid isomerohydrolase RPE65)
- WASHC4 (WASH complex subunit 4)
- PIGN (phosphatidylinositol glycan anchor biosynthesis class N)
- CCL1 (C-C motif chemokine ligand 1)
- IL2RA (interleukin 2 receptor subunit alpha)
- AP1S2 (adaptor related protein complex 1 subunit sigma 2)
- SUN3 (Sad1 and UNC84 domain containing 3)
- RHOH (ras homolog family member H)
- PAX5 (paired box 5)
- PARP10 (poly(ADP-ribose) polymerase family member 10)
- RRAS (RAS related)
- ZIC3 (Zic family zinc finger 3)
- SPMIP5 (sperm microtubule inner protein 5)
- RTKN2 (rhotekin 2)
- C12orf56 (chromosome 12 open reading frame 56)
- ABHD15 (abhydrolase domain containing 15)
- PARP14 (poly(ADP-ribose) polymerase family member 14)
- C1orf185 (chromosome 1 open reading frame 185)
- SLC17A8 (solute carrier family 17 member 8)
- SLC47A1 (solute carrier family 47 member 1)
- OR8I2 (olfactory receptor family 8 subfamily I member 2)
- CXCL2 (C-X-C motif chemokine ligand 2)
- RLIG1 (RNA 5'-phosphate and 3'-OH ligase 1)
- GPR183 (G protein-coupled receptor 183)
- CGAS (cyclic GMP-AMP synthase)
- MAPKAPK3 (MAPK activated protein kinase 3)
- MMP27 (matrix metallopeptidase 27)
- NPM3 (nucleophosmin/nucleoplasmin 3)
- USP18 (ubiquitin specific peptidase 18)
- ALDH1A1 (aldehyde dehydrogenase 1 family member A1)
- APOH (apolipoprotein H)
- EPHB1 (EPH receptor B1)
- WNT5B (Wnt family member 5B)
- INVS (inversin)
- MED1 (mediator complex subunit 1)
- FAM169A (family with sequence similarity 169 member A)
- DHX35 (DEAH-box helicase 35)
- SEMA3F (semaphorin 3F)

Low expression (150):
- TAF12 (TATA-box binding protein associated factor 12)
- GALNT7 (polypeptide N-acetylgalactosaminyltransferase 7)
- HARS2 (histidyl-tRNA synthetase 2, mitochondrial)
- STRC (stereocilin)
- NT5DC2 (5'-nucleotidase domain containing 2)
- MYH3 (myosin heavy chain 3)
- LOC101929327
- HOXB3 (homeobox B3)
- SULT1C2 (sulfotransferase family 1C member 2)
- MCM4 (minichromosome maintenance complex component 4)
- TMEM247 (transmembrane protein 247)
- OTOR (otoraplin)
- C1orf53 (chromosome 1 open reading frame 53)
- QRFP (pyroglutamylated RFamide peptide)
- PLIN1 (perilipin 1)
- CCND2 (cyclin D2)
- C1orf210 (chromosome 1 open reading frame 210)
- C19orf67 (chromosome 19 open reading frame 67)
- SIRPB1 (signal regulatory protein beta 1)
- DMRTA1 (DMRT like family A1)
- BAIAP2L2 (BAR/IMD domain containing adaptor protein 2 like 2)
- CIMIP4 (ciliary microtubule inner protein 4)
- DDX3Y (DEAD-box helicase 3 Y-linked)
- C10orf62 (chromosome 10 open reading frame 62)
- CCT6B (chaperonin containing TCP1 subunit 6B)
- G2E3 (G2/M-phase specific E3 ubiquitin protein ligase)
- AQR (aquarius intron-binding spliceosomal factor)
- ADAMTS18 (ADAM metallopeptidase with thrombospondin type 1 motif 18)
- ACOT1 (acyl-CoA thioesterase 1)
- OR1S1 (olfactory receptor family 1 subfamily S member 1)
- TPH1 (tryptophan hydroxylase 1)
- ADAMTS15 (ADAM metallopeptidase with thrombospondin type 1 motif 15)
- KIF11 (kinesin family member 11)
- PGBDF (plakoglobin binding and degradation factor)
- ARTN (artemin)
- INS (insulin)
- OR4C45 (olfactory receptor family 4 subfamily C member 45 (gene/pseudogene))
- PYROXD2 (pyridine nucleotide-disulphide oxidoreductase domain 2)
- L3HYPDH (trans-L-3-hydroxyproline dehydratase)
- GPR35 (G protein-coupled receptor 35)
- KLHL15 (kelch like family member 15)
- RAPGEF6 (Rap guanine nucleotide exchange factor 6)
- OR9Q1 (olfactory receptor family 9 subfamily Q member 1)
- DYDC1 (DPY30 domain containing 1)
- THEMIS (thymocyte selection associated)
- CPLANE2 (ciliogenesis and planar polarity effector complex subunit 2)
- KRT34 (keratin 34)
- SLC39A2 (solute carrier family 39 member 2)
- PCDHA7 (protocadherin alpha 7)
- SPZ1 (spermatogenic leucine zipper 1)
- IL6R (interleukin 6 receptor)
- SOCS6 (suppressor of cytokine signaling 6)
- MNX1 (motor neuron and pancreas homeobox 1)
- CSTA (cystatin A)
- VPS13C (vacuolar protein sorting 13 homolog C)
- PGLYRP3 (peptidoglycan recognition protein 3)
- SYCE1 (synaptonemal complex central element protein 1)
- HTR7 (5-hydroxytryptamine receptor 7)
- MATN2 (matrilin 2)
- PRKCA (protein kinase C alpha)
- SLURP1 (secreted LY6/PLAUR domain containing 1)
- SLC2A9 (solute carrier family 2 member 9)
- PON3 (paraoxonase 3)
- ACER1 (alkaline ceramidase 1)
- TINAG (tubulointerstitial nephritis antigen)
- ELOVL7 (ELOVL fatty acid elongase 7)
- KIF26A (kinesin family member 26A)
- ARL15 (ARF like GTPase 15)
- BMP1 (bone morphogenetic protein 1)
- IL6 (interleukin 6)
- NEURL1B (neuralized E3 ubiquitin protein ligase 1B)
- JPT2 (Jupiter microtubule associated homolog 2)
- SPMIP8 (sperm microtubule inner protein 8)
- EIF2AK1 (eukaryotic translation initiation factor 2 alpha kinase 1)
- LY6G5B (lymphocyte antigen 6 family member G5B)
- CAMK1G (calcium/calmodulin dependent protein kinase IG)
- MOV10L1 (Mov10 like RNA helicase 1)
- MRGPRX3 (MAS related GPR family member X3)
- TNFRSF8 (TNF receptor superfamily member 8)
- SLC51B (SLC51 subunit beta)
- BPIFA2 (BPI fold containing family A member 2)
- SEC31B (SEC31 homolog B, COPII component)
- WDR27 (WD repeat domain 27)
- UGGT2 (UDP-glucose glycoprotein glucosyltransferase 2)
- GTF2A1 (general transcription factor IIA subunit 1)
- MAGEB1 (MAGE family member B1)
- TBC1D25 (TBC1 domain family member 25)
- STAG2 (STAG2 cohesin complex component)
- DAZ2 (deleted in azoospermia 2)
- MMRN1 (multimerin 1)
- INHBE (inhibin subunit beta E)
- CDC20 (cell division cycle 20)
- TSSK4 (testis specific serine kinase 4)
- TM7SF2 (transmembrane 7 superfamily member 2)
- EGF (epidermal growth factor)
- GCFC2 (GC-rich sequence DNA-binding factor 2)
- FGF17 (fibroblast growth factor 17)
- C12orf71 (chromosome 12 open reading frame 71)
- AKNAD1 (AKNA domain containing 1)
- CD5L (CD5 molecule like)
- AQP1 (aquaporin 1 (Colton blood group))
- MATN3 (matrilin 3)
- FOXA3 (forkhead box A3)
- SYT8 (synaptotagmin 8)
- MGAT4A (alpha-1,3-mannosyl-glycoprotein 4-beta-N-acetylglucosaminyltransferase A)
- BRICD5 (BRICHOS domain containing 5)
- HBP1 (HMG-box transcription factor 1)
- LRP2 (LDL receptor related protein 2)
- WDR86 (WD repeat domain 86)
- NMT2 (N-myristoyltransferase 2)
- SLC75A1 (solute carrier family 75 member 1)
- SYCP3 (synaptonemal complex protein 3)
- TEX28 (testis expressed 28)
- ITGA1 (integrin subunit alpha 1)
- EHF (ETS homologous factor)
- TFF3 (trefoil factor 3)
- PTBP3 (polypyrimidine tract binding protein 3)
- NUBPL (NUBP iron-sulfur cluster assembly factor, mitochondrial)
- CLEC4G (C-type lectin domain family 4 member G)
- ALKBH1 (alkB homolog 1, histone H2A dioxygenase)
- ACVR2B (activin A receptor type 2B)
- FGF8 (fibroblast growth factor 8)
- PEX11G (peroxisomal biogenesis factor 11 gamma)
- C20orf173 (chromosome 20 open reading frame 173)
- SRSF11 (serine and arginine rich splicing factor 11)
- LILRB3 (leukocyte immunoglobulin like receptor B3)
- ICAM1 (intercellular adhesion molecule 1)
- RAB3D (RAB3D, member RAS oncogene family)
- CFAP206 (cilia and flagella associated protein 206)
- OR2T6 (olfactory receptor family 2 subfamily T member 6)
- R3HDML (R3H domain containing like)
- SLC45A2 (solute carrier family 45 member 2)
- MCTP1 (multiple C2 and transmembrane domain containing 1)
- ASTE1 (asteroid structure-specific endonuclease 1)
- TYRP1 (tyrosinase related protein 1)
- FOXF1 (forkhead box F1)
- CXCR1 (C-X-C motif chemokine receptor 1)
- ABHD17C (abhydrolase domain containing 17C, depalmitoylase)
- ZBTB35 (zinc finger and BTB domain containing 35)
- MGST2 (microsomal glutathione S-transferase 2)
- TMEM273 (transmembrane protein 273)
- FEZF1 (FEZ family zinc finger 1)
- ACSS3 (acyl-CoA synthetase short chain family member 3)
- STKLD1 (serine/threonine kinase like domain containing 1)
- SPATA31G1 (SPATA31 subfamily G member 1)
- TSSK3 (testis specific serine kinase 3)
- MARCHF1 (membrane associated ring-CH-type finger 1)
- RABGAP1L (RAB GTPase activating protein 1 like)
- MCTS1 (MCTS1 re-initiation and release factor)
- CXorf65 (chromosome X open reading frame 65)

Set: mesomere 2 (preisthmus or caudal midbrain)
